Gene class: Complement alternate pathway
Species: Homo sapiens
Database: Human Protein Atlas

Genes (12):
CFP, C8G, C8A, C9, CFB, C3, CFH, VSIG4, C7, C5, C8B, CFD
